decreased purine levels
Homo sapiens, Harmonizome dataset HPO Gene-Disease Associations

Link: http://compbio.charite.de/hpoweb/showterm?id=HP:0004369
Set type: phenotype
Association: gene-phenotype associations by mapping disease genes to disease phenotypes
Measurement: association by data aggregation

Genes (7):
- SLC2A9 (solute carrier family 2 member 9)
- SLC2A2 (solute carrier family 2 member 2)
- SLC22A12 (solute carrier family 22 member 12)
- MOCS2 (molybdenum cofactor synthesis 2)
- PNP (purine nucleoside phosphorylase)
- SUOX (sulfite oxidase)
- MOCS1 (molybdenum cofactor synthesis 1)
